# Megalencephalic leukoencephalopathy with subcortical cysts

Organism: Homo sapiens
Source: Enrichr library Rare Diseases AutoRIF Gene Lists
Set type: genes associated with a disease
Resource: https://amp.pharm.mssm.edu/geneshot/

Genes (25):
LRRC8A, GFAP, ATP1B1, RAB11A, CLC, EPCAM, CCNB2, LAMP2, EGF, MARCO, AQP3, AQP4, HEPACAM, EMD, MLC1, STX17, TRPV4, CLCN2, VTI1A, EEA1, S100B, ARSA, DAG1, KCNJ10, EGFR
